Organism: Macaca mulatta
Source: Gene Ontology annotations
Aspect: biological process
Evidence codes: IEA electronic annotation

Genes annotated directly (2):
- DDIT3 (DNA damage inducible transcript 3): involved in, IEA
- FER (FER tyrosine kinase): involved in, IEA

Further genes annotated to more specific terms (10):
- CORO1B (coronin 1B)
- HAS2 (hyaluronan synthase 2)
- HYAL1 (hyaluronidase 1)
- MARS1 (methionyl-tRNA synthetase 1)
- MTSS2 (MTSS I-BAR domain containing 2)
- PDGFB
- PDGFRB
- PDGFRL
- SYAP1 (synapse associated protein 1)
- TLR4 (toll like receptor 4)

GO term: response to platelet-derived growth factor
Any process that results in a change in state or activity of a cell or an organism (in terms of movement, secretion, enzyme production, gene expression, etc.) as a result of a platelet-derived growth factor stimulus.
Identifier: GO:0036119
Synonyms: response to PDGF stimulus; response to platelet-derived growth factor stimulus
Parent terms: is a response to growth factor
Child terms with annotated genes: cellular response to platelet-derived growth factor stimulus (10)
